# Renal cyst

Organism: Homo sapiens
Source: Enrichr library DisGeNET
Set type: genes associated with a disease
Resource: https://www.disgenet.org

Genes (94):
RAD51C, TSC1, MAPKBP1, DCDC2, PAX2, ARL13B, HNF1B, PMM2, PCNA, CYS1, PIGR, CEP290, IFT38, PRKD1, SEC61A1, FAN1, VHL, SPARC, CC2D2A, TFAP2A, IFT88, PKHD1, TMEM216, ZNF148, RMND1,
FLCN, TSC2, SDCCAG8, SEC63, EGFR, EPOR, CWC27, ANKS6, GPC3, FGF2, ANO1, BBS10, FGFR3, TMEM231, RNU4ATAC, COL4A1, EDN1, RPGRIP1L, DKK3, HNF4A, ATF4, IFT140, PKD2, INPP5E, PEX2,
PUF60, B9D2, TIMP2, PRKCSH, HSD17B4, KIF3A, CD44, FGF7, CASR, ANO7L1, CXCL8, GPC4, BUB1B, TP53, SCT, LZTFL1, DIABLO, PIGT, WDR35, BBS4, GLI3, MKKS, HNF1A, PKD1, DNAH8,
FLNB, TMEM237, FN1, DHCR7, PEX6, TMEM260, NOTCH2, SNRPB, EPO, DLG5, PEX1, GNA12, TNF, CXCL1, CXCL5, GLIS3, REN, HDAC5, FH
